Organism: Candida albicans SC5314
Source: Gene Ontology annotations
Aspect: biological process
Evidence codes: IEA electronic annotation

Genes annotated directly (1):
- CAALFM_C207240CA (uncharacterized protein): acts upstream of or within, IEA

GO term: ketone body catabolic process
The chemical reactions and pathways resulting in the breakdown of ketone bodies, any one of the three substances: acetoacetate, D-3-hydroxybutyrate (beta-hydroxybutyrate) or acetone. Ketone bodies can be used as an energy source as an alternative to glucose. Utilization of ketone bodies in peripheral tissues involves conversion of acetoacetate to acetoacetyl-CoA, which is then converted to two molecules of acetyl-CoA.
Identifier: GO:0046952
Synonyms: ketolysis; ketone body breakdown; ketone body catabolism; ketone body degradation; utilization of ketone bodies
Parent terms: is a small molecule catabolic process; is a fatty acid derivative catabolic process
